# cholinesterase activity

Organism: Mus musculus
Source: Gene Ontology annotations
Aspect: molecular function
Evidence codes: IEA electronic annotation; ISO sequence orthology; ISS sequence or structural similarity

Catalysis of the reaction: an acylcholine + H2O = choline + a carboxylic acid anion.

Genes annotated directly (2):
- Ache (acetylcholinesterase): enables, IEA; ISO
- Bche (butyrylcholinesterase): enables, IEA; ISS; ISO

Identifier: GO:0004104
Parent terms: is a carboxylic ester hydrolase activity
Child terms with annotated genes: acetylcholinesterase activity (2)
